# Alveolitis, Fibrosing

Organism: Homo sapiens
Source: Harmonizome dataset DisGeNET Gene-Disease Associations
Set type: disease
Association: gene-disease associations curated from genetic association studies
Measurement: genetic association by data aggregation from genome-wide association and other genetic association studies

Genes (78):
- CMA1 (chymase 1)
- SOD1 (superoxide dismutase 1)
- CXCL8 (C-X-C motif chemokine ligand 8)
- CCN2 (cellular communication network factor 2)
- FYN (FYN proto-oncogene, Src family tyrosine kinase)
- SKIL (SKI like proto-oncogene)
- IL12B (interleukin 12B)
- CCL3 (C-C motif chemokine ligand 3)
- EGF (epidermal growth factor)
- MMP2 (matrix metallopeptidase 2)
- PTX3 (pentraxin 3)
- LAMB1 (laminin subunit beta 1)
- STAT4 (signal transducer and activator of transcription 4)
- NLRP1 (NLR family pyrin domain containing 1)
- TGFA (transforming growth factor alpha)
- STAT6 (signal transducer and activator of transcription 6)
- FAM13A (family with sequence similarity 13 member A)
- MS4A1 (membrane spanning 4-domains A1)
- SERPINA1 (serpin family A member 1)
- CEBPB (CCAAT enhancer binding protein beta)
- GREM1 (gremlin 1, DAN family BMP antagonist)
- CEBPA (CCAAT enhancer binding protein alpha)
- IRF5 (interferon regulatory factor 5)
- IL5 (interleukin 5)
- PDGFA (platelet derived growth factor subunit A)
- PARP1 (poly(ADP-ribose) polymerase 1)
- FGF7 (fibroblast growth factor 7)
- ACTA2 (actin alpha 2, smooth muscle)
- NFE2L2 (NFE2 like bZIP transcription factor 2)
- COL3A1 (collagen type III alpha 1 chain)
- KRT20 (keratin 20)
- CYSLTR2 (cysteinyl leukotriene receptor 2)
- MECP2 (methyl-CpG binding protein 2)
- IL1RN (interleukin 1 receptor antagonist)
- MTOR (mechanistic target of rapamycin kinase)
- TGFB1 (transforming growth factor beta 1)
- IL6 (interleukin 6)
- CXCR2 (C-X-C motif chemokine receptor 2)
- IL1B (interleukin 1 beta)
- TNF (tumor necrosis factor)
- SOD3 (superoxide dismutase 3)
- CAT (catalase)
- FGF2 (fibroblast growth factor 2)
- DSP (desmoplakin)
- ADIPOQ (adiponectin, C1Q and collagen domain containing)
- ABCA3 (ATP binding cassette subfamily A member 3)
- CXCL2 (C-X-C motif chemokine ligand 2)
- CCL4 (C-C motif chemokine ligand 4)
- TIMP1 (TIMP metallopeptidase inhibitor 1)
- HGF (hepatocyte growth factor)
- CALCA (calcitonin related polypeptide alpha)
- HMOX1 (heme oxygenase 1)
- ELN (elastin)
- IGF1 (insulin like growth factor 1)
- CCL2 (C-C motif chemokine ligand 2)
- CFD (complement factor D)
- CCL5 (C-C motif chemokine ligand 5)
- AGT (angiotensinogen)
- BMP7 (bone morphogenetic protein 7)
- SPP1 (secreted phosphoprotein 1)
- CCL11 (C-C motif chemokine ligand 11)
- HMGB1 (high mobility group box 1)
- CSF3 (colony stimulating factor 3)
- CSF2 (colony stimulating factor 2)
- EDN1 (endothelin 1)
- AREG (amphiregulin)
- MMP9 (matrix metallopeptidase 9)
- IL13 (interleukin 13)
- SMAD7 (SMAD family member 7)
- FN1 (fibronectin 1)
- IL4 (interleukin 4)
- FGF1 (fibroblast growth factor 1)
- TNFRSF8 (TNF receptor superfamily member 8)
- PDGFB (platelet derived growth factor subunit B)
- CXCR1 (C-X-C motif chemokine receptor 1)
- CCR2 (C-C motif chemokine receptor 2)
- CCR3 (C-C motif chemokine receptor 3)
- STAT3 (signal transducer and activator of transcription 3)

Link: https://www.disgenet.org/browser/0/1/0/C4721507
